Gene list: cardiovascular system disease
Species: Homo sapiens
Database: Harmonizome dataset DISEASES Text-mining Gene-Disease Association Evidence Scores
Description: A disease of anatomical entity which occurs in the blood, heart, blood vessels or the lymphatic system that passes nutrients (such as amino acids and electrolytes), gases, hormones, blood cells or lymph to and from cells in the body to help fight diseases and help stabilize body temperature and pH to maintain homeostasis. (Human Disease Ontology, DOID_1287)
Set type: disease
Association: gene-disease associations from automated text-mining of biomedical literature
Measurement: association by text-mining

Genes (1645):
ACE, REN, CRP, PLAT, NOS3, INS, ALB, NPPA, APOE, APOB, TNNT2, SOD2, EDN1, TNNI3, KNG1, ICAM1, TNF, VWF, MPO, ITGA2B, IL6, PLG, APOA1, LPA, VCAM1,
SERPINC1, AGT, SELP, COG2, F2, F3, CAT, MMP9, CASP3, DNAH8, LDLR, PRTN3, SERPINE1, AKT1, CCL2, DECR1, MB, SELE, F5, AAAS, GPX1, LEP, HMOX1, GPX4, GPX5,
EDNRA, IL1B, GOT2, ADAMTS13, MTHFR, NPPB, PGF, MMP2, PIK3C2A, PPARG, NR3C2, CETP, PON1, AGTR1, VEGFA, SCARB1, GOT1, F7, ABCA1, LPL, TGFB1, ADM, AMH, BAX, HSPA4,
DNTT, FLT1, MGAM, SCN5A, FN1, PPBP, CYP11B2, POMC, JUN, GJA1, TLR4, THBD, PTGS2, NPR1, PDE5A, IGF1, PLN, FGF2, PROS1, PPARA, OLR1, GUCY2C, MYH6, BMPR2, CD36,
CD4, CD79A, AVP, SERPING1, HMGCR, HIF1A, SCARB2, ETV3, F8, PLA2G1B, CST3, ADRB1, ACE2, HBA2, TIMP1, CD40LG, NOTCH3, FOS, APOC3, NOTCH4, HBA1, IL10, MYBPC3, PF4, NPY,
RETN, ITGAM, PTGIR, CD34, BDNF, MME, APOA2, PLA2G7, LCAT, PTH, RBFOX3, NOTCH1, HSD11B2, CXCL8, NOS2, TFPI, HMGB1, PAPPA, ALPL, ALPP, ALPG, F2R, CD68, MLX, LDB3,
SPP1, NOX4, ADD1, CALM1, TSPO, HSPD1, MMP1, SERPINF2, HPR, CYBA, CALM2, CALM3, HP, KDR, CXCL12, UTS2, GATA4, EPHX2, ANGPT1, ABCG1, WNK4, TAC1, TPM1, SLC8A1, ANXA5,
SMUG1, ADORA1, FBXL20, F12, EDA, STAT3, CALCA, FABP3, ELANE, MAP2, ADRB2, MYH7, MMD, GNB3, NGF, GSR, PARP1, MMP3, FTH1, S100B, NOX1, LMNA, TLR2, MAPK3, PCLAF,
AGER, SST, FTL, GFAP, GGT1, PROM1, ADCY2, MAPK8, APOH, CABIN1, C5AR1, CMA1, WNK1, CCR2, LCN2, NPPC, ESR1, PCNA, TF, PDGFB, ESAM, PCSK9, CDH5, TIMP2, CBS,
HSPA1A, FGF1, SELL, ELN, PTGS1, CAV1, RYR2, RAC1, RAC3, PPIG, ACVRL1, CD40, GHRL, TXN, IL1RN, VASP, GCG, SRC, FBN1, ITGB3, XDH, BCL2L1, MGP, DLL1, CCN2,
DCX, DBH, TNFRSF1B, CAST, GAPDH, CYP2C19, NFKBIA, BCHE, ITGA2, NR3C1, TTR, PLTP, TBXAS1, CREB1, PRRC2A, PTGIS, SOD3, IL18, TNFRSF11B, SELENBP1, ERAS, SIRT1, NES, GLB1, PPP1R12A,
GJA5, KLKB1, CKB, SLC12A3, CSN1S1, CRH, HLA-C, ATP12A, PLAU, PON2, ATP4A, UBAP1, MBTPS1, MTOR, EGR1, CASP9, MAPK14, LDHA, NPS, DPP4, TH, AHSG, EPO, CS, CX3CR1,
TBXA2R, LIPG, APLNR, KLK1, SHBG, CTF1, LOX, GSTA1, GSTA4, TTN, NAMPT, AIF1, ATP2A2, ANGPT2, CADM1, GSTA3, GSTA2, NT5E, AIFM1, NGB, TP53, JAK2, AQP4, MYOCD, OCLN,
FABP4, CKM, APOA5, CARD17P, TNFRSF1A, CP, GJA4, BCL2, DUOX1, SMAD2, SLC1A2, ASIC1, IL1A, ALOX5AP, IL2, ALOX5, THBS1, CCR5, PER1, LGALS13, CYP2J2, NOS1, MPIG6B, ATP1A1, CPB2,
C3, C1S, CSRP3, BDKRB2, MMP14, NKX2-5, KCNA5, GRK2, ATP6AP2, MYL2, KCNJ13, DUOX2, CA4, CASP8, TBX5, F10, CTSS, HSD11B1, MIF, FGD1, EFS, FASLG, CD59, ACTB, INSR,
SEBOX, SELPLG, BECN1, NPR3, ACHE, PDE4D, ADO, ACTG1, SAA1, LEPR, ECE1, MTTP, MAPT, EIF2AK3, CYP7A1, EDNRB, FOXP3, UCP2, ABCG5, CASQ2, GRIN2B, F9, BBS2, ARHGEF12, ADA,
NFE2L2, CXCL10, HLA-DOB, KCNJ8, ENO2, AFP, SGK1, CD63, CYP2C9, CKMT1A, GAP43, CNR1, ADRA1D, LIPC, HSP90AA1, PYGB, NEDD4L, KCNMA1, FBLL1, CYP11B1, TNC, CCL3, GDF15, CTSG, BGN,
CKMT2, FBL, PYGL, LATS2, TAGLN, DMD, ADCYAP1, IRX2-DT, CKMT1B, GDNF, CLDN5, NFAT5, TRPV1, KMT2A, PLA2G2A, TIMP4, RGS2, EVL, KL, SLC6A4, PER2, GRIN2A, PTGDS, ITGAL, KCNJ11,
HAND2, CA1, CA8, KLF2, ESR2, HLA-A, SERPIND1, CYCS, PDZK1IP1, VIP, PYGM, MYLK, PNMT, GLS2, HBEGF, LYZ, IRS1, RTN4, B2M, PON3, ENPEP, MMP12, VCL, CAMK2G, GSK3B,
SCAI, SRF, UBR5, CCL5, CSF2, SERPINB1, ALDH2, PLA2G10, USF1, CTH, KCNQ1, NR1H3, CPB1, TJP1, DNM2, MYL3, MYD88, ATP2B1, CHGA, SERPINA4, SMAD3, TRPM7, HLA-B, TIMP3, BMP2,
CCNA2, CSN3, PTPN11, COX5A, CX3CL1, CASQ1, CTSB, DDAH1, AFG2A, SCNN1G, IGLV2-8, TAP1, CYP3A4, TXNL4B, VKORC1, AOC3, ADRB3, ATP11A, CALCRL, GJC1, EPOR, PIGA, G6PD, CYP4A11, PPARD,
SREBF2, PPIF, OR10T2, UCN, PRKAG2, CHAT, MCAM, EDN3, NR1H4, ELP1, SULT2A1, SREBF1, PVALB, IL4, STAT1, ENG, MYBPC2, OR4F29, ABCG8, OR10K2, GPANK1, CD44, ASPSCR1, SCNN1B, ARL6IP5,
DDIT3, CXCL16, UTS2R, RYR1, PGRMC1, CAV3, RNASEH2A, ERCC6L, HTN3, CR1, SLC9A1, MMP8, PKP2, IL2RA, CYGB, MDH1, CSH1, BMP7, VEGFB, MDH2, IRF6, FGB, IGFBP1, LAMP2, PSMC6,
ODC1, MAP3K11, AQP2, SOAT1, NDUFS4, ABO, BNIP3, ABCC8, BMP4, ADORA3, CRYAB, ROCK1, HAND1, IGLV2-14, TRPC6, TRPC1, TBX1, IGFBP3, FUT2, GP6, DCN, ACTA2, CTSD, LDHC, PROCR,
CSH2, CEL, LDHAL6B, POU2F3, LTF, TRPM4, MPV17, LDHAL6A, CASR, SERPINH1, ROCK2, MMP13, CXCL1, ITGA4, AMBP, MAP4, GNAQ, IL17A, LRSAM1, PTGES, ANG, RAMP2, VCAN, JAG1, GRB2,
APEH, SCNN1A, AKR1B1, CHD1L, TRPC3, PFKM, AHR, NLRP3, IL31RA, HCN4, SCD, MAP3K5, CYP4F2, LGALS3, BGLAP, MBP, GP1BA, RPIA, HSF1, GUSB, GLA, THY1, ATIC, APOA4, DDAH2,
MEF2C, ACP3, PRB3, PDGFA, ADORA2A, ADRA1B, SYP, EGFR, NDUFS7, CYP17A1, ACTC1, ADAM17, CREM, CD163, ROCK1P1, APP, LCK, ADAMTS2, MTR, CXCR2, LDHB, INA, HRH1, CD86, PANX1,
MYH11, COL18A1, CAPN2, SLC2A1, BPI, HDAC9, TGM4, PRF1, TSPAN10, MRS2, HSPA8, CPN1, CFH, CCL13, NTS, PPT1, SLC1A3, ATF6, PIGF, MAEA, FLNA, ADRA1A, RBP4, MMP7, SLC6A7,
NALF2, ADIPOR1, APOM, HTRA2, CA5B, GCH1, HLA-G, SGCD, TGFBR2, RAC2, WAPL, ERG, MEFV, PPIA, P2RX7, COMT, COL3A1, PTAFR, CD1C, TIE1, ABCB1, AOC2, LTA, OR10K1, GRIA1,
NF1, STOX1, NCR3, FOSB, FGF23, BDKRB1, LARS1, PDYN, S100A9, SOCS3, TGFBR1, GGT2P, LIPE, CCM2, HSPA1B, FOXO1, YME1L1, FCER1A, EPHA4, AGTR2, SLC25A16, NPC1L1, TRH, KIF6, MEF2A,
FDFT1, DSE, SIX4, IGLL1, CCND1, MYDGF, SERPINA1, IDH2, RAMP3, PLGLB1, GAS6, XIAP, ENPP1, KCNJ1, EDN2, GPX3, GOLPH3, TNFRSF12A, TERF2, FCGR2A, SLC6A2, CALB1, GRK4, F13A1, JPH2,
VDR, NPHS1, SERPINA5, NTSR1, KLHL3, CD69, PIDD1, APOC1, RPS19, MYEF2, ITGB2, CYP1A1, COL1A2, CXCR4, SMTN, PKD1, PDLIM1, SLC8A2, RPS6KB1, ADIPOR2, PRKG1, AGTRAP, ACSL1, HBB, PRDX5,
NONO, CA2, P2RY2, MAPK9, RAMP1, TFRC, DSP, HBD, ATF3, TGFB3, BCO1, BSG, HTR1A, PTP4A1, GLP1R, TRPV4, LAP3, GHSR, IDO1, KCNJ2, C1R, CXCL2, CDKN2A, KCNE1, IFNA1,
ADORA2B, PTEN, HCAR2, TRPC4, KRIT1, ILK, HEY2, ADAM12, SP6, PDGFRB, PER3, CORIN, ACO2, FGA, GSTM2, MAOA, GET4, ADRA2B, GRM1, MC4R, HAVCR1, CXCR3, ERBB2, S100A12, APOC2,
SLC6A1, HMGA2, CD55, EIF2S1, SLC9A3, AMY2A, TRIM37, GLUL, ERN1, NEDD4, DLG4, ATM, PLA2G4A, ALOX15, OGT, NANP, PRL, NCAM1, SLC6A11, WNK3, LGALS1, HLA-DRB1, XBP1, AQP1, KCNMB1,
LRP5, JUP, PIK3CG, CNOT2, CXCL9, SHF, C4A, RELA, HTN1, NOX5, ANGPTL4, ARRB1, TRIP12, KCNJ5, FBN2, CACNB2, TBX20, PDE4A, SCN9A, WDFY2, ANKRD1, SRI, OR10R2, RRBP1, THBS4,
RARRES2, BMP2K, FTO, PKD1P6, MYOZ2, IARS1, SCO2, CYP2D7, SORT1, ITPKC, UCP1, GSTM1, CD46, CFD, P2RX1, KCNAB2, MAPK7, LNPEP, HK1, KLF10, CYP2D6, CTSC, NAA50, TES, IGLV3-9,
NTN1, NTF3, TMSB4X, LTB4R, S100A8, HABP2, TLR3, NFATC3, NRG1, NPTXR, LGALS2, IRF1, KCNN4, GRN, ADAMTS1, COL4A1, PDGFC, KLK3, NDUFS3, ANXA7, TFAM, IL33, FKBP1A, HRAS, RCHY1,
PLIN1, CEACAM8, HDC, GCM1, ADK, CYP2B6, PCDH8, ABCC9, KLF4, PRG4, F11R, FICD, ACKR5, GCLC, LBR, APOL1, IGLL5, ARG1, HMOX2, OR6B2, MMP25, CAMP, CAMK2B, AIRE, MIR210,
PXN, ATF4, UCP3, PTGER4, MARK3, STK39, CCR1, ADM2, PROC, SLC2A10, SLC22A6, FABP2, SLC12A1, DNM1L, ANXA2, SPHK1, TPTE, ANGPTL3, CSF3, CDC42, PAOX, KCNA4, REL, UCN2, CYP1A2,
SERPINA12, XRCC6, CTLA4, JMJD6, KCNK2, TBK1, HLA-DMA, PITX1, VEGFC, MBL2, PRCP, LBP, HGF, MON1A, THPO, SMOX, FCF1, KCNH2, CYSLTR2, CD80, ATR, CDH2, ATP5PF, INTS11, CACNA1C,
FADS2, MLC1, IL6R, AMD1, CALR, CYP27A1, GSTT4, GSTT1, ENTPD1, GPER1, SPARC, ITLN1, SERPINA6, TNFRSF4, MIR21, CD19, MEGF6, OPN3, CXADR, VLDLR, ACOT7, TNFRSF14, GNRH1, CARTPT, SULT4A1,
GLS, GNB1, PSMA6, GATA6, CD47, RNASE3, UBE2K, EED, TGFB2, DSG2, MET, TNFSF10, SMAD4, BCL2L11, AR, DAXX, SLC2A9, ADD2, TLR9, OXSR1, MAOB, SIRPA, MCM8, HADHA, CCL4,
PNPLA2, CCR7, IGF1R, SCN3B, TRPC5, PTH1R, GPD1L, SP1, SLC5A4, HFE, CLU, PNMA2, PTPA, PAPPA2, SLC9A5, WIPF2, PPARGC1A, CDK2, KEAP1, NAAA, HPX, FPR2, S1PR2, TGM2, EGLN3,
MAP9, NGFR, SDF4, CORT, FDPS, SRY, ATP2C1, LIG3, FST, SYK, THBS2, CDKN1A, SH3BP5, SLC22A8, HAMP, LY96, CDK11A, HSD3B1, MYH9, ASRGL1, RBMS1, SLC9A2, LST1, EFNB2, NINJ2,
ABCC6, GPR17, CD276, CES1, RGS5, HYOU1, ITPR1, SCN8A, ATP1A4, ADRA2A, FASN, PRDX2, CA3, SDC2, TXNL1, KCNK3, IGLV3-10, MDK, ACAP3, GZMB, TAFAZZIN, PNOC, RTN4R, TXNIP, ACRV1,
MSN, ASIC3, IGF2, MECOM, IRAK1, NLRP12, SCARF1, RAG1, ANPEP, RDH11, APLN, BLVRA, ZHX2, EMD, NR4A1, FADS1, TNFSF4, GRIN2C, SMAD7, SELENOS, FGFR1, TPT1, MASP2, GAA, ECI1,
SAA2, PNP, GDF2, DAND5, HAS2, RBM20, PRDX6, ISL1, GJB6, CUL3, PPP3CB, PDCD10, PDE3A, EZR, TACR1, AMPD1, SDC1, CYBB, SCN3A, HGS, ATG5, HEY1, SHD, PKLR, MC3R,
CTBS, F2RL1, S1PR1, PTCH1, TNNI1, S1PR3, DES, FHL1, PKM, DLL4, PRIMA1, PRSS21, WT1, TPH1, CLEC3B, SLC9A9, PTPN3, SPTA1, SZRD1, PSRC1, CNTF, DNM1, HRG, TNFSF13B, FYN,
MARS1, CD83, MAP2K3, WDR20, PPARGC1B, KCNK4, MPST, CTSL, MIXL1, SMPD1, ABCG2, DIABLO, HAS1, NR1I2, IRF3, GSN, SIRT2, COG1, FGR, RIPK1, CLEC3A, COL1A1, SUCLG2, FOXP2, NCBP1,
HSPA5, CCN1, SOX18, CDK5, CLEC2B, KCNA2, P4HB, ARF3, CD1D, P2RY12, SMAD9, RHOA, SIRT3, ADD3, SHH, IRS2, NRP1, ANXA1, CLCN3, ADIPOQ, CHRNA4, NAT10, MYOM2, GRM5, PDXP,
FBXO42, HSPG2, SYN1, NLE1, TRPM6, GNA11, NEFH, SOAT2, SNRNP70, HES2, S100A1, HES5, HSD17B6, ALLC, SERP1, GRHL1, PDGFRA, MLYCD, FGG, UBE2S, SPSB1, MYL12B, ALOX12, CCDC27, SAR1A,
LTA4H, PLD2, CDKN1B, MAPKAPK2, GNA15, FXYD1, SECISBP2, PATE1, CLCN6, CYP2E1, RUNX2, BMPR1A, AK1, RAP2B, IVD, LDLRAP1, SLC17A5, PHACTR1, IL5, RAB1B, PTGDR, MAP2K1, OGDH, ITGB1BP2, GAD2,
PTK2B, MYL12A, STIM1, BAK1, CA6, PPAN, BLOC1S6, HLA-E, GREM2, OR10A4, PARG, KCNK6, RER1, GLRX, CLEC10A, NPHS2, ARHGEF16, CELSR2, SRPX2, KLK15, SLC9A6, ELAVL1, HSH2D, OPTN, UNC5B,
IFNB1, CFAP74, LRP2, CDKN2B, APAF1, LAX1, SDC4, ORAI1, PTPRD, CRYZ, KHK, KCND3, DSC3, HVCN1, CASP2, AZU1, ST8SIA2, NCBP3, BIRC5, CTRL, HRH2, MAPK10, SAMD11, PNLIP, MSR1,
TPO, APOLD1, NOXA1, FPGT, FURIN, DYNLL1, IKBKB, ALMS1, HPSE2, SERPINB6, GABBR1, CCL7, APCS, FGF21, PRKCH, COMMD5, GZMM, SDHB, FBLIM1, UMOD, ADRA2C, MKKS, PFN1, RYR3, SERPINB2,
BET1, SAG, CHIT1, FXN, PRMT1, DDC, PRDX1, KCNE2, SOS1, S100A4, DCT, SLC5A7, CD209, TREX1, TRAF6, CAND2, BAD, CFB, NDUFS2, CACNA1D, STAT6, FGF4, HLA-DRB4, NCAN, P2RX4,
RFC2, MYO6, PYY, CCK, SLC4A4, MAPK1, HK2, SLC50A1, SLCO1B1, SERPINE2, RRM2, PLIN2, PRKN, ANK2, HDAC5, MICA, AXL, ACADS, CYP20A1, RCAN1, GAST, PLA2G6, SIRT6, FBXO17, AVPR2,
PDPN, CILK1, TPM3, TXN2, KCNN3, RET, FBLN5, DNAJB1, GCLM, MTRR, MRC1, RBPJ, COPS2, CXCR1, ACVR2A, IDH1, DPYSL2, TRDN, FBXO32, GRIA2, LTC4S, TP53INP1, LAMP1, HPGDS, RERE,
SIRT7, ID1, KRT18, PTPN12, SLC38A4, PDE1C, CAPN10, KIF1B, CDAN1, DSC2, TBX21, SEMA3A, NUTM1, GH1, GNAS, DCPS, HSP90B1, RHD, H3-7, PPP3CA, HNF1A, CALB2, MFN2, LUM, GSTP1,
FAAH, ARRB2, KCNK10, CDK4, AQP7, MAD2L2, CACNA1B, CRHR1, WRAP73, SMPD2, GHRH, ABCB6, PHF12, CTSK, H3-3B, H3-3A, DRD2, VIM, HTRA1, IFNA2, HCN2, DHX15, NELFCD, KCNK9, COLQ,
SRR, TFPI2, UTS2B, MIR145, TUBGCP4, ZFHX3, PRSS8, CTSA, USO1, ACTA1, MAPK11, ITPR3, RFXANK, CYP2C8, CRAT, MLN, STC1, SLC1A5, PXDN, EEF2, PTPN1, MESP1, LRPAP1, KAT5, PTPRC,
ERF, ENO1, KCNIP2, GATA5, IL1R1, CLCNKB, IL18BP, PDE9A, STAR, HCN1, SLC1A1, RAG2, MFGE8, WRN, ABRA, CEBPD, FGF5, CFP, STAB2, LRRC25, CKLF, PDE1A, SLN, PRDX3, CPT1A,
PLAC1, OXTR, CDH13, HSPB7, MAP1LC3B, ADAM10, OPRM1, PCSK6, TYRO3, NEUROD1, PTCRA, PARK7, SH2B3, SLC7A11, MANF, RANGRF, BTN2A1, TBX18, RIPK4, NFKBIB, PDZK1, PLA2G2D, RGS18, KLF5, IRX4,
FUT4, SIRT4, GAL, TBX3, HLA-DQB1, TRAPPC9, LYVE1, OPA1, EIF2AK4, EMILIN1, NOVA2, SCUBE1, CXCL5, PDIA3, RICTOR, NSF, PDGFD, LRP8, TRIB3, TNFRSF18, LSS, MMP10, PLOD1, NOSTRIN, TCF7L2,
PRKD1, NOG, KLHL17, DCLRE1C, BMP10, TFG, MLXIPL, SORD, ADAMTS7, MVD, PTMS, GTSE1, INSIG2, ELOVL6, TNS1, NCOA1, PENK, BRAP, HDAC2, TRPV5
